# GOBP_CEREBELLAR_PURKINJE_CELL_LAYER_MORPHOGENESIS

Organism: Homo sapiens
Source: MSigDB 2026.2.Hs, GO biological process

cerebellar Purkinje cell layer morphogenesis

Members (10):
AGTPBP1, ATP7A, CEND1, COQ8B, DLL1, FAIM2, FOXP2, KIF14, LHX1, WHRN

Exact source: GO:0021692
